microRNA set: LHFPL5
Species: Homo sapiens
Database: miEAA, miRTarBase mature

microRNAs (12):
hsa-miR-190a-3p, hsa-miR-223-5p, hsa-miR-297, hsa-miR-3146, hsa-miR-3924, hsa-miR-4693-3p, hsa-miR-5011-5p, hsa-miR-511-3p, hsa-miR-567, hsa-miR-574-5p, hsa-miR-675-3p, hsa-miR-6867-5p
